Organism: Bos taurus
Source: Gene Ontology annotations
Aspect: molecular function
Evidence codes: IEA electronic annotation; ISS sequence or structural similarity

Genes annotated directly (2):
- PPIP5K1 (diphosphoinositol pentakisphosphate kinase 1): enables, ISS; IEA
- PPIP5K2 (diphosphoinositol pentakisphosphate kinase 2): enables, IEA

GO term: inositol hexakisphosphate 1-kinase activity
Catalysis of the reaction: 1D-myo-inositol hexakisphosphate + ATP = 1-diphospho-1D-myo-inositol 2,3,4,5,6-pentakisphosphate + ADP.
Identifier: GO:0052723
Parent terms: is a inositol hexakisphosphate kinase activity
